single fertilization
Xenopus tropicalis, Gene Ontology annotations

The union of male and female gametes to form a zygote.

Identifier: GO:0007338
Parent terms: is a fertilization
Child terms with annotated genes: acrosome reaction (16); fusion of sperm to egg plasma membrane involved in single fertilization (5); egg activation (5); pronuclear fusion (1); sperm-egg recognition (11)
Aspect: biological process
Evidence codes: IBA biological aspect of ancestor; IEA electronic annotation

Genes annotated directly (2):
- spa17 (sperm autoantigenic protein 17): acts upstream of or within, IEA
- spam1 (sperm adhesion molecule 1 (PH-20 hyaluronidase, zona pellucida binding)): acts upstream of or within, IEA

Genes annotated directly: involved in, IBA (4):
trpc3, trpc6, trpc2, cecr2

Further genes annotated to more specific terms (30):
- acr.2 (acrosin gene 2)
- astl (astacin-like metallo-endopeptidase (M12 family))
- iftap (intraflagellar transport associated protein)
- izumo1 (izumo sperm-oocyte fusion 1)
- izumo1.2 (sperm-oocyte fusion 1 gene 2)
- LOC100487305 (acrosin)
- LOC100487784 (acrosin)
- LOC100490933 (acrosin)
- LOC100494768 (zona pellucida sperm-binding protein 4)
- LOC100497024 (brain-specific serine protease 4)
- LOC100497408 (acrosin)
- LOC101732810 (acrosin)
- LOC101733280 (acrosin)
- LOC105947920 (uncharacterized LOC105947920)
- LOC108647852 (acrosin)
- LOC116411577 (acrosin-like)
- LOC116411715 (acrosin-like)
- LOC116412122
- spaca6 (sperm acrosome associated 6)
- tmem81 (transmembrane protein 81)
- trim36 (tripartite motif containing 36)
- XB5723326 (novel trypsin family protein)
- XB5759208 (protein brambleberry-like)
- XB5892359 (provisional ortholog of acrosin)
- zp2 (zona pellucida glycoprotein 2)
- zp3 (provisional ortholog of zona pellucida glycoprotein 3)
- zp3.2 (zona pellucida glycoprotein 3 gene 2)
- zp4 (zona pellucida glycoprotein 4)
- zp4.2 (zona pellucida glycoprotein 4, gene 2)
- zpbp2 (zona pellucida binding protein 2)
